Organism: Mus musculus
Source: miEAA, GO Annotations indirect mature

microRNAs (12):
- mmu-miR-207
- mmu-miR-1894-5p
- mmu-miR-290a-5p
- mmu-miR-324-3p
- mmu-miR-19b-3p
- mmu-miR-292a-5p
- mmu-miR-301b-3p
- mmu-miR-24-3p
- mmu-miR-712-5p
- mmu-miR-188-3p
- mmu-miR-3057-3p
- mmu-miR-692

microRNA set: GMP catabolic process (GO:0046038)
